# TG(20:0/20:5(5Z,8Z,11Z,14Z,17Z)/18:3(6Z,9Z,12Z))

Organism: Homo sapiens
Source: Harmonizome dataset HMDB Metabolites of Enzymes
Set type: metabolite
Association: protein-metabolite associations by manual literature curation
Measurement: association by literature curation

Genes (34):
CPT1B, APOA4, CES1, SLC27A1, APOA5, PNPLA3, CEL, LIPF, APOE, DGAT1, P4HB, MOGAT2, LIPE, DGAT2, CPT2, MTTP, MOGAT3, PNPLA4, LIPG, LIPA, LIPC, LPL, APOC3, CPT1A, PLB1,
CETP, APOA1, APOB, PNLIPRP2, CD36, MOGAT1, MGLL, PNLIPRP1, PNLIP

Link: http://www.hmdb.ca/metabolites/HMDB46165
